familial hyperinsulinemic hypoglycemia 6
Rattus norvegicus, Rat Genome Database disease ontology annotations

A hyperinsulinemic hypoglycemia characterized by autosomal dominant inheritance of excessive insulin secretion, asymptomatic hyperammonemia and episodes of hypoglycemia induced by fasting or protein rich meals that has material basis in mutation in the GLUD1 gene on chromosome 10q23.3.

Identifier: DOID:0070217
Synonyms: GLUD1-RELATED CONDITION; HHF6; HI/HA syndrome; hyperinsulinism-hyperammonemia syndrome
Parent terms: is a autosomal dominant disease; is a hyperinsulinemic hypoglycemia
Evidence codes: ISO sequence orthology

Genes annotated directly (1):
- Glud1 (glutamate dehydrogenase 1): ISO from CTD; ISO from OMIM; ISO from ClinVar PMID:10636977
